water transport
Homo sapiens, Harmonizome dataset GO Biological Process Annotations 2025

The directed movement of water (H2O) into, out of or within a cell, or between cells, by means of some agent such as a transporter or pore. (Gene Ontology, GO_0006833)

Link: http://amigo.geneontology.org/amigo/term/GO:0006833
Set type: biological process
Association: gene-biological process associations from curated gene annotations
Measurement: association by literature curation

Genes (19):
AQP10, AQP11, AQP2, AQP3, AQP4, AQP5, AQP6, AQP7, AQP8, AQP9, CFTR, DAAM2-AS1, MINDY4, MIPEP, NHERF4, NLRP3, PDPN, SLC5A1, UPK3A
